DYNLL2 (Homo sapiens): relations recorded in curated interaction databases

DYNLL2 interacts with A2ML1 (BioGRID) [PMID 35271311]; ACTR1A (BioGRID) [PMID 35271311]; ADNP (BioGRID) [PMID 33961781]; AGGF1 (BioGRID) [PMID 33961781, 35271311]; AGR2 (BioGRID) [PMID 30575818]; AKAP9 (BioGRID) [PMID 33961781, 35271311]; AMBRA1 (IntAct/BioGRID) [PMID 27173435, 33961781, 37689310]; AMOT (IntAct/BioGRID) [PMID 19615732, 24366813, 27173435, 33961781, 35271311]; AMOTL1 (BioGRID) [PMID 33961781, 35271311]; AMOTL2 (BioGRID) [PMID 33961781]; ANKRD20A1 (BioGRID) [PMID 33961781]; ANKRD20A2P (BioGRID) [PMID 33961781]; ANKRD20A4P (BioGRID) [PMID 35271311]; ARB2A (BioGRID) [PMID 33961781]; ATMIN (BioGRID) [PMID 33961781, 35271311]; BACH1 (BioGRID) [PMID 33961781, 35271311]; BCL2L1 (BioGRID) [PMID 33961781]; BCL2L11 (BioGRID) [PMID 14561217, 26186194, 33961781]; BLTP3B (BioGRID) [PMID 33961781, 35271311]; BMF (IntAct/BioGRID/HPRD) [PMID 11546872, 14561217, 25416956, 31505170]; BMI1 (IntAct) [PMID 34316702]; BORA (BioGRID) [PMID 33961781, 35271311]; BSN (BioGRID) [PMID 33961781]; C14orf119 (IntAct/BioGRID) [PMID 32296183]; C3 (BioGRID) [PMID 35271311].
DYNLL2 interacts with CCDC136 (BioGRID) [PMID 33961781]; CCDC66 (BioGRID) [PMID 35271311]; CCNF (BioGRID) [PMID 36114006]; CCSER2 (BioGRID) [PMID 33961781, 35271311]; CDADC1 (BioGRID) [PMID 33961781]; CDC42BPG (BioGRID) [PMID 33961781]; CDK5RAP2 (IntAct/BioGRID) [PMID 33961781, 35271311, 35709258]; CDR2 (BioGRID) [PMID 33961781]; CDR2L (BioGRID) [PMID 33961781]; CEP152 (BioGRID) [PMID 33961781]; CEP170B (BioGRID) [PMID 33961781]; CEP20 (BioGRID) [PMID 33961781]; CEP63 (IntAct) [PMID 35709258]; CFTR (IntAct) [PMID 36012204]; CHD4 (BioGRID) [PMID 35271311]; CISD2 (BioGRID) [PMID 35271311]; CIZ1 (IntAct/BioGRID) [PMID 27173435, 33961781, 35271311]; CLINT1 (IntAct/BioGRID) [PMID 27173435]; CSNK1A1 (IntAct/BioGRID) [PMID 23455922, 35271311]; CTTNBP2 (BioGRID) [PMID 33961781, 35271311]; CTTNBP2NL (BioGRID) [PMID 33961781, 35271311]; CUL3 (BioGRID) [PMID 35563538]; DCAF7 (IntAct/BioGRID) [PMID 27173435, 35271311]; DCTN1 (BioGRID) [PMID 35271311]; DCTN2 (BioGRID) [PMID 35271311].
DYNLL2 interacts with DDA1 (BioGRID) [PMID 35271311]; DDB1 (BioGRID) [PMID 35271311]; DDHD1 (IntAct/BioGRID) [PMID 27173435, 33961781]; DEDD (BioGRID) [PMID 33961781]; DIABLO (IntAct/BioGRID) [PMID 27173435, 33961781, 35271311]; DLG2 (BioGRID) [PMID 10844022]; DLG4 (BioGRID/HPRD) [PMID 10844022]; DLG5 (BioGRID) [PMID 33961781, 35271311]; DLGAP1 (BIND/BioGRID/HPRD) [PMID 10844022, 11122378]; DNAL4 (IntAct/BioGRID/HPRD) [PMID 16189514, 25416956, 31515488, 33961781]; DPPA3 (IntAct/BioGRID) [PMID 32296183]; DYNC1H1 (BioGRID) [PMID 33961781, 35271311]; DYNC1I1 (IntAct/BioGRID/HPRD) [PMID 16189514, 33961781]; DYNC1I2 (IntAct/BioGRID) [PMID 27173435, 28718761, 33961781, 35271311]; DYNC1LI1 (BioGRID) [PMID 33961781, 35271311]; DYNC1LI2 (BioGRID) [PMID 33961781, 35271311]; DYNC2H1 (BioGRID) [PMID 35271311]; DYNC2I1 (IntAct/BioGRID) [PMID 27173435, 33961781, 35271311]; DYNC2I2 (IntAct/BioGRID) [PMID 27173435, 33961781]; DYNC2LI1 (BioGRID) [PMID 35271311]; DYNLL1 (IntAct/BioGRID) [PMID 17353931, 20360068, 26344197, 27173435, 33961781, 35271311]; DYNLRB1 (BioGRID) [PMID 35271311]; DYNLT1 (IntAct/BioGRID) [PMID 27173435, 35271311]; DYNLT2B (BioGRID) [PMID 33961781, 35271311]; DYRK1A (IntAct/BioGRID) [PMID 23602568, 30773093, 33961781, 35271311].
DYNLL2 interacts with DZANK1 (IntAct/BioGRID) [PMID 27173435]; EED (BioGRID) [PMID 24457600]; ELL (BioGRID) [PMID 33961781]; ELOB (BioGRID) [PMID 35271311]; ELOC (BioGRID) [PMID 35271311]; EML3 (BioGRID) [PMID 33961781, 35271311]; EML4 (BioGRID) [PMID 35271311]; ESR2 (BioGRID) [PMID 29509190]; ETS1 (IntAct/BioGRID) [PMID 35140242]; EWSR1 (IntAct/BioGRID/HPRD) [PMID 16189514]; FAM117A (BioGRID) [PMID 33961781, 35271311]; FAM117B (IntAct/BioGRID) [PMID 27173435, 32296183, 33961781, 35271311]; FAM171A1 (BioGRID) [PMID 33961781]; FAM171A2 (BioGRID) [PMID 33961781]; FAM83D (BioGRID) [PMID 33961781, 35271311]; FAU (BioGRID) [PMID 24981860]; FBXO30 (BioGRID) [PMID 33961781, 35271311]; FBXO38 (BioGRID) [PMID 33961781]; FBXO40 (BioGRID) [PMID 33961781]; FOXL1 (IntAct/BioGRID) [PMID 35140242]; G3BP1 (BioGRID) [PMID 26777405]; GABARAPL2 (IntAct/BioGRID) [PMID 32296183]; GLCCI1 (BioGRID) [PMID 33961781, 35271311]; GOLGB1 (BioGRID) [PMID 33961781, 35271311]; GPHN (IntAct/BioGRID/HPRD) [PMID 12097491, 27173435, 33961781, 35271311].
DYNLL2 interacts with GPRIN2 (IntAct/BioGRID/HPRD) [PMID 16189514, 25416956, 31515488]; H2BC10 (IntAct/BioGRID) [PMID 25281560]; H2BC4 (IntAct/BioGRID) [PMID 25281560]; H2BC6 (IntAct/BioGRID) [PMID 25281560]; H2BC7 (IntAct/BioGRID) [PMID 25281560]; H2BC8 (IntAct/BioGRID) [PMID 25281560]; HDAC6 (BioGRID) [PMID 31505170]; HMBOX1 (IntAct/BioGRID) [PMID 25416956, 31515488, 33961781]; HMMR (BioGRID) [PMID 33961781, 35271311]; HNF4A (IntAct/BioGRID) [PMID 35140242]; HNRNPH1 (BioGRID) [PMID 26760575]; HOMER3 (IntAct/BioGRID/HPRD) [PMID 16189514, 32296183, 33961781]; IFFO1 (BioGRID) [PMID 33961781, 35271311]; IFFO2 (BioGRID) [PMID 33961781, 35271311]; IHO1 (IntAct/BioGRID) [PMID 25416956]; INF2 (BioGRID) [PMID 35271311]; JCAD (BioGRID) [PMID 33961781]; KANK1 (BioGRID) [PMID 33961781, 35271311]; KANK2 (IntAct/BioGRID) [PMID 32296183, 33961781, 35271311]; KCNQ5 (BioGRID) [PMID 33961781]; KDM1A (BioGRID) [PMID 33961781, 35271311]; KDM6A (BioGRID) [PMID 33961781]; KIF20A (BioGRID) [PMID 31586073]; KIF5A (BioGRID) [PMID 33961781]; KMT2C (BioGRID) [PMID 33961781, 35271311].
DYNLL2 interacts with KNSTRN (BioGRID) [PMID 33961781, 35271311]; LCA5 (IntAct/BioGRID) [PMID 26638075, 27173435, 35271311]; LIN28A (IntAct) [PMID 34816099]; LRFN4 (IntAct/BioGRID) [PMID 28514442, 33961781]; MAPRE1 (BioGRID) [PMID 35271311]; MAPT (IntAct) [PMID 35063084]; MAST1 (IntAct/BioGRID) [PMID 32707033]; MCL1 (BioGRID) [PMID 33961781]; MCM2 (BioGRID) [PMID 25963833]; MEOX2 (IntAct/BioGRID) [PMID 25416956]; MIGA1 (BioGRID) [PMID 33961781]; MOB4 (BioGRID) [PMID 33961781]; MORC3 (IntAct/BioGRID) [PMID 27173435, 33961781, 35271311]; MORN3 (IntAct/BioGRID) [PMID 25416956, 31515488]; MPHOSPH9 (BioGRID) [PMID 33961781, 35271311]; MRPL22 (BioGRID) [PMID 24981860]; MTCL1 (BioGRID) [PMID 33961781]; MTCL2 (BioGRID) [PMID 33961781, 35271311]; MTPAP (IntAct/BioGRID) [PMID 27173435, 33961781, 35271311]; MYC (BioGRID) [PMID 35013218]; MYCBP (BioGRID) [PMID 35271311]; MYCN (BioGRID) [PMID 35013218]; MYH14 (BioGRID) [PMID 35271311]; MYO5A (BioGRID/HPRD) [PMID 10844022, 11546872, 35271311]; N4BP2 (BioGRID) [PMID 33961781, 35271311].
DYNLL2 interacts with NCOA6 (BioGRID) [PMID 33961781]; NDE1 (BioGRID) [PMID 33961781, 35271311]; NDEL1 (BioGRID) [PMID 35271311]; NEK1 (BioGRID) [PMID 36736316]; NEK7 (IntAct) [PMID 20360068]; NEK9 (IntAct/BioGRID) [PMID 27173435, 33961781, 35271311, 36736316]; NFIA (IntAct/BioGRID) [PMID 35140242]; NHSL1 (BioGRID) [PMID 33961781]; NOS1 (BioGRID) [PMID 33961781]; NR2C2 (BioGRID) [PMID 30463901]; NRF1 (IntAct/BioGRID) [PMID 27173435]; NUPR1 (BioGRID) [PMID 32780723]; OFD1 (IntAct/BioGRID) [PMID 27173435, 33961781, 35271311]; OGT (BioGRID) [PMID 35271311]; OPTN (BioGRID) [PMID 33961781, 35271311]; OTUD6A (IntAct/BioGRID) [PMID 32296183]; PAFAH1B1 (BioGRID) [PMID 35271311]; PAK1 (BioGRID) [PMID 21988832]; PALD1 (BioGRID) [PMID 33961781]; PAX6 (IntAct/BioGRID) [PMID 35140242]; PAXIP1 (BioGRID) [PMID 33961781]; PCBP1 (BioGRID) [PMID 26344197]; PCNT (BioGRID) [PMID 35271311]; PDE4DIP (BioGRID) [PMID 35271311]; PDZRN3 (BioGRID) [PMID 33961781, 35271311].
DYNLL2 interacts with PKIA (IntAct/BioGRID) [PMID 32296183]; PKIG (IntAct/BioGRID) [PMID 32296183]; PLEKHH2 (BioGRID) [PMID 35271311]; POGZ (BioGRID) [PMID 35271311]; PPFIBP1 (BioGRID) [PMID 33961781, 35271311]; PPP1CB (IntAct/BioGRID) [PMID 27173435]; PPP2CB (BioGRID) [PMID 35271311]; PPP2R1A (BioGRID) [PMID 35271311]; PPP2R1B (BioGRID) [PMID 35271311]; PRKACA (BioGRID) [PMID 35271311]; PRKACB (BioGRID) [PMID 33961781]; PRKACG (BioGRID) [PMID 33961781]; PRKAR2A (BioGRID) [PMID 35271311]; PRKAR2B (BioGRID) [PMID 33961781]; PRMT3 (BioGRID) [PMID 33961781]; PTBP3 (IntAct) [PMID 22575643]; PTPN12 (BioGRID) [PMID 35271311]; PXN (BioGRID) [PMID 33961781, 35271311]; RAB11B (BioGRID) [PMID 35271311]; RAF1 (IntAct/BioGRID) [PMID 27173435]; RASGRP3 (IntAct/BioGRID) [PMID 25416956]; RCOR1 (BioGRID) [PMID 33961781, 35271311]; RCOR2 (BioGRID) [PMID 33961781]; RCOR3 (BioGRID) [PMID 33961781]; REDIC1 (IntAct/BioGRID) [PMID 25416956, 31515488].
DYNLL2 interacts with RELCH (BioGRID) [PMID 33961781, 35271311]; RNF214 (IntAct/BioGRID) [PMID 27173435, 35271311]; RNF41 (BioGRID) [PMID 33961781]; RPGRIP1L (IntAct/BioGRID) [PMID 27173435]; RSBN1 (BioGRID) [PMID 33961781, 35271311]; RSBN1L (BioGRID) [PMID 33961781, 35271311]; SCML1 (BioGRID) [PMID 33961781]; SECISBP2L (IntAct/BioGRID) [PMID 25416956, 33961781]; SEPTIN4 (IntAct/BioGRID) [PMID 32296183]; SFMBT1 (IntAct/BioGRID) [PMID 27705803]; SHANK2 (BioGRID) [PMID 10844022]; SHMT2 (IntAct/BioGRID) [PMID 27173435]; SKAP1 (BioGRID) [PMID 21516116]; SKP1 (IntAct/BioGRID) [PMID 27173435, 35271311]; SLMAP (BioGRID) [PMID 35271311]; SMCP (IntAct/BioGRID) [PMID 32296183]; SPAG5 (BioGRID) [PMID 33961781, 35271311]; SPAG8 (IntAct/BioGRID) [PMID 32296183]; SSNA1 (IntAct/BioGRID) [PMID 27173435]; STK26 (BioGRID) [PMID 35271311]; STRIP1 (BioGRID) [PMID 33961781, 35271311]; STRIP2 (BioGRID) [PMID 33961781]; STRN (BioGRID) [PMID 33961781, 35271311]; STRN3 (BioGRID) [PMID 33961781, 35271311]; STRN4 (IntAct/BioGRID) [PMID 18782753, 33961781, 35271311].
DYNLL2 interacts with STXBP4 (BioGRID) [PMID 33961781]; SUDS3 (IntAct/BioGRID) [PMID 30021884]; TAX1BP1 (BioGRID) [PMID 33961781]; THAP10 (IntAct/BioGRID/HPRD) [PMID 16189514, 31515488]; TLK1 (IntAct/BioGRID) [PMID 32296183, 32707033, 33961781, 35271311]; TLK2 (IntAct/BioGRID) [PMID 27173435, 32707033, 33323470, 33961781, 35271311]; TP53BP1 (BioGRID) [PMID 33961781, 35271311]; TPPP (BioGRID) [PMID 31505170]; TRAK1 (BioGRID) [PMID 33961781, 35271311]; TRIM67 (BioGRID) [PMID 36215168]; TRPS1 (BioGRID) [PMID 33961781, 35271311]; TTC3 (BioGRID) [PMID 33961781]; UBQLN1 (BioGRID) [PMID 35271311]; UBQLN4 (BioGRID) [PMID 35271311]; USP25 (BioGRID) [PMID 33961781]; USP28 (BioGRID) [PMID 33961781]; WDR13 (BioGRID) [PMID 33961781]; WWC1 (IntAct/BioGRID) [PMID 24366813, 33961781, 35271311]; WWC2 (BioGRID) [PMID 33961781, 35271311]; WWP2 (BioGRID) [PMID 31048545]; XIAP (IntAct/BioGRID/HPRD) [PMID 16189514, 27173435, 31515488, 33961781, 35271311]; XRCC4 (BioGRID) [PMID 33961781, 35271311]; YAP1 (BioGRID) [PMID 33961781, 35271311]; YY1 (IntAct/BioGRID) [PMID 35140242]; ZAR1 (IntAct/BioGRID) [PMID 32296183].
DYNLL2 interacts with ZC3H18 (BioGRID) [PMID 29298432]; ZMYM2 (BioGRID) [PMID 32891193, 33961781, 35271311]; ZMYM3 (BioGRID) [PMID 33961781, 35271311]; ZMYM4 (IntAct/BioGRID) [PMID 27705803, 33961781, 35271311]; ZMYM6 (BioGRID) [PMID 33961781, 35271311]; ZMYND11 (IntAct/BioGRID) [PMID 24981860]; ZNF608 (BioGRID) [PMID 33961781]; ZNF609 (BioGRID) [PMID 33961781, 35271311]; ZNF710 (BioGRID) [PMID 33961781]; ZSCAN5A (BioGRID) [PMID 33961781].
DYNLL2 is in a complex with CFAP206 (IntAct) [PMID 14681455, 23993197, 25473808, 33852348, 34871179, 36355624 and 1 more]; CYB5D1 (IntAct) [PMID 14681455, 23993197, 25473808, 33852348, 34871179, 36355624 and 1 more]; DLG4 (CORUM) [PMID 10844022]; DLGAP1 (CORUM) [PMID 10844022]; DNAJB13 (IntAct) [PMID 14681455, 23993197, 25473808, 33852348, 34871179, 36355624 and 1 more]; DYDC1 (IntAct) [PMID 14681455, 23993197, 25473808, 33852348, 34871179, 36355624 and 1 more]; DYNC2H1 (CORUM) [PMID 25205765]; DYNC2I1 (CORUM) [PMID 25205765]; DYNC2I2 (CORUM) [PMID 25205765]; DYNC2LI1 (CORUM) [PMID 25205765]; DYNLL1 (CORUM) [PMID 25205765]; DYNLRB1 (CORUM) [PMID 25205765]; DYNLRB2 (CORUM) [PMID 25205765]; DYNLT1 (CORUM) [PMID 25205765]; DYNLT2B (CORUM) [PMID 25205765]; DYNLT3 (CORUM) [PMID 25205765]; IQUB (IntAct) [PMID 14681455, 23993197, 25473808, 33852348, 34871179, 36355624 and 1 more]; NME5 (IntAct) [PMID 14681455, 23993197, 25473808, 33852348, 34871179, 36355624 and 1 more]; NUDCD3 (CORUM) [PMID 25205765]; ROPN1L (IntAct) [PMID 14681455, 23993197, 25473808, 33852348, 34871179, 36355624 and 1 more]; RSPH1 (IntAct) [PMID 14681455, 23993197, 25473808, 33852348, 34871179, 36355624 and 1 more]; RSPH14 (IntAct) [PMID 14681455, 23993197, 25473808, 33852348, 34871179, 36355624 and 1 more]; RSPH3 (IntAct) [PMID 14681455, 23993197, 25473808, 33852348, 34871179, 36355624 and 1 more]; RSPH4A (IntAct) [PMID 14681455, 23993197, 25473808, 33852348, 34871179, 36417862]; RSPH6A (IntAct) [PMID 14681455, 23993197, 25473808, 33852348, 34871179, 36355624 and 1 more].
DYNLL2 is in a complex with RSPH9 (IntAct) [PMID 14681455, 23993197, 25473808, 33852348, 34871179, 36355624 and 1 more].